Organism: Homo sapiens
Source: Probes & Drugs

Targets (9):
- RAD51 (RAD51 recombinase): biochemical pActivity 4.88
- FFP: biochemical pActivity 4.1
- PF3D7_1443900: biochemical pActivity 5.39
- RAD52 (RAD52 DNA repair protein): biochemical pActivity 5.05
- HSP90AA1 (heat shock protein 90 alpha family class A member 1): biochemical pActivity 5.94
- DNAB: biochemical pActivity 5.15
- HTT (huntingtin): biochemical pActivity 4.85
- KMT2A (lysine methyltransferase 2A): biochemical pActivity 4.05
- SKA: biochemical pActivity 5.14

Compound: MECETRONIUM
